pseudopodium membrane
Gallus gallus, Gene Ontology annotations

The portion of the plasma membrane surrounding a pseudopodium.

Identifier: GO:0031260
Parent terms: is a cell projection membrane; part of pseudopodium
Aspect: cellular component
Evidence codes: IEA electronic annotation

Genes annotated directly (1):
- RAB25 (RAB25, member RAS oncogene family): located in, IEA
